Organism: Homo sapiens
Source: miEAA, GO Annotations indirect mature

microRNAs (178):
hsa-miR-148b-3p hsa-miR-3934-5p hsa-miR-4656 hsa-miR-1827 hsa-miR-661 hsa-miR-3151-5p hsa-miR-4701-5p hsa-miR-7705 hsa-miR-3689b-3p hsa-miR-3187-5p hsa-miR-3160-3p hsa-miR-18a-3p hsa-miR-4671-5p hsa-miR-648 hsa-miR-939-3p hsa-miR-520d-5p hsa-miR-587 hsa-miR-490-3p hsa-miR-6870-5p hsa-miR-6821-3p hsa-miR-6499-3p hsa-miR-1912-3p hsa-miR-1285-3p hsa-miR-1295b-5p hsa-miR-4447
hsa-miR-7515 hsa-miR-4800-5p hsa-miR-6887-5p hsa-miR-6860 hsa-miR-4757-3p hsa-miR-640 hsa-miR-6804-5p hsa-miR-373-5p hsa-miR-539-5p hsa-miR-4747-5p hsa-miR-6720-5p hsa-miR-491-5p hsa-miR-3187-3p hsa-miR-195-5p hsa-miR-616-5p hsa-miR-6888-3p hsa-miR-6512-3p hsa-miR-186-5p hsa-miR-4487 hsa-miR-3682-3p hsa-miR-1-3p hsa-miR-4327 hsa-miR-6516-5p hsa-miR-4446-3p hsa-miR-1910-3p
hsa-miR-1296-5p hsa-miR-31-5p hsa-miR-362-3p hsa-miR-4472 hsa-miR-3140-3p hsa-miR-23b-3p hsa-miR-3911 hsa-miR-4446-5p hsa-miR-6511a-5p hsa-miR-6837-5p hsa-miR-377-5p hsa-miR-1224-3p hsa-miR-6742-5p hsa-miR-580-3p hsa-miR-6890-3p hsa-miR-2467-3p hsa-miR-7113-5p hsa-miR-6885-5p hsa-miR-182-5p hsa-miR-4695-3p hsa-miR-6858-3p hsa-miR-4257 hsa-let-7e-5p hsa-miR-3612 hsa-miR-6785-5p
hsa-miR-4685-5p hsa-miR-145-5p hsa-miR-6849-3p hsa-miR-766-3p hsa-miR-335-5p hsa-miR-125b-5p hsa-miR-17-5p hsa-miR-6790-3p hsa-miR-328-5p hsa-miR-5698 hsa-miR-7111-5p hsa-miR-5683 hsa-miR-7851-3p hsa-miR-3138 hsa-miR-130b-3p hsa-miR-3194-5p hsa-miR-599 hsa-miR-1301-3p hsa-miR-7106-5p hsa-miR-1260a hsa-miR-6128 hsa-miR-188-3p hsa-miR-8485 hsa-miR-3689c hsa-miR-6780a-5p
hsa-miR-296-3p hsa-miR-6796-5p hsa-miR-106b-5p hsa-miR-6795-5p hsa-miR-500b-3p hsa-miR-10a-5p hsa-miR-484 hsa-miR-4435 hsa-miR-1273h-5p hsa-miR-3192-5p hsa-miR-208a-5p hsa-miR-6799-5p hsa-miR-20a-5p hsa-miR-155-5p hsa-miR-558 hsa-miR-1245b-3p hsa-miR-524-5p hsa-miR-432-5p hsa-miR-3188 hsa-miR-150-5p hsa-miR-4728-5p hsa-miR-6787-3p hsa-miR-93-5p hsa-miR-6778-3p hsa-miR-5196-5p
hsa-miR-508-5p hsa-miR-24-1-5p hsa-miR-196a-3p hsa-miR-650 hsa-miR-4723-5p hsa-miR-670-3p hsa-miR-149-3p hsa-miR-19b-3p hsa-miR-6506-3p hsa-miR-26b-5p hsa-miR-764 hsa-miR-3157-5p hsa-miR-3156-3p hsa-miR-372-5p hsa-miR-378a-5p hsa-miR-328-3p hsa-miR-329-3p hsa-miR-4251 hsa-miR-8064 hsa-miR-548s hsa-miR-5189-5p hsa-miR-8080 hsa-miR-519d-3p hsa-miR-9500 hsa-miR-1238-3p
hsa-miR-140-3p hsa-miR-3202 hsa-miR-4302 hsa-miR-4474-5p hsa-miR-7109-5p hsa-miR-1260b hsa-miR-3689a-3p hsa-miR-588 hsa-miR-346 hsa-miR-3120-5p hsa-miR-6816-3p hsa-miR-6883-5p hsa-miR-125a-3p hsa-miR-6779-5p hsa-miR-208b-5p hsa-miR-20b-5p hsa-miR-3664-5p hsa-miR-3161 hsa-miR-5195-5p hsa-miR-30b-3p hsa-miR-455-3p hsa-miR-10b-5p hsa-miR-612 hsa-miR-193b-3p hsa-miR-500a-3p
hsa-miR-6086 hsa-miR-371b-5p hsa-miR-371a-5p

microRNA set: ankyrin repeat binding (GO:0071532)
